Organism: Rattus norvegicus
Source: TISSUES (Jensen lab), experiments channel; confidence from 1 to 5
Aspect: BrendaTissueOBO

Genes annotated directly: confidence 2, Array (708):
Nktr, Lrrc59, G6pd, Matr3, Ndufb3, Mag, Itpr1, Cbfb, Rpl18, Taldo1, Stx1a, Rabggtb, Map2k2, Gas7, Cox7a2l, Vim, Map2k1, Apod, Grina, Atp6v1f, Cript, Sirt2, Slc25a1, Ndufb9, Pdia6,
Ugt8, Sfxn1, Lamp1, Nucleolin, Klf9, Atp5mc2, Cryab, Grpel1, Vps29, Slc32a1, Cstb, Ncdn, Ldha, Ctsb, Phgdh, Zfp423, Eef1g, LOC100360507, Slc6a8, Ube2i, Ccndbp1, Tmed10, Hspa4, Maoa, Errfi1,
Ptprs, Rbbp7, Prkce, Nenf, Ptma, Nptx2, Cat, Nefm, Gabbr1, Sv2a, Tjp1, Morf4l2, Sart1, Apbb1, Aldh7a1, Gsk3b, Atp5f1d, Nxf1, Synj1, Zmym3, Scn2a, Spint2, Penk, H2az1, Rhob,
Apex1, Klhdc3, Clcn3, Ciao2b, Ywhae, Nrgn, Nsg1, Sh3kbp1, Plrg1, Gap43, Gabrb2, Acsl3, Tmed2, LOC100911361, Alcam, Aprt, Hba-a2, Dynlrb1, Mt3, Sec31a, Rpl27, Hmgb1-2, Ina, Myl12a, Litaf,
B4galt6, Psma6, Atp6v1d, Pcp4, Vps4a, Rpl27a, Ctbp1, Sirpa, Nedd4, Ube2b, Serinc3, Pea15, Mapk6, Hmgcs1, Nr1d2, Nalcn, Rps5, Ppid, Cds1, Acsl4, Tac1, Slc27a1, Marcks, Ptpn5, Me1,
Pigr, Akr7a2, Arpc5l, Vmp1, Glg1, Auh, Psmb2, Gnb2, Rpl29, Hnrnpf, Ppial4d, Slc12a5, Slc5a6, Prpsap1, Smc1a, Cnrip1, Mif, Sdcbp, Timm29, LOC687780-2, Hadha, Adh4, Ndufb2, Cyb5a, Slc2a1,
Ndufc2, Srsf2, Sem1, Pfdn2, Ptprz1, Dync1h1, Mtor, Papss1, Psmc5, Churc1, Psmd11, Atp9a, Rab11a, Mphosph8, Ech1, Zfp36l1, Snrpn, Ddah1, Ppm1b, Agrn, Ptprn, Ppib, Calu, Marchf8, Cox7b,
Psmc2, Nap1l1, Rpl22, Stx1b, Vhl, Hacd3, Slc6a1, Nedd8, Npepps, Ccne1, Maob, Acsl1, Gatm, Ces1d, Ptn, Calr, Lsamp, P4ha1, Prkacb, Atp5mc1, Syn2, Cnn3, Fis1, Aftph, Pdpk1,
Psmc1, Pi4ka, Gde1, Tra2b, Nr2f1, Becn1, Dars1, Camk2b, Rpn2, Pomp, Psma5, Atp6v1c1, Scp2, Mapk8ip2, Inpp4a, Higd1a, Cd200, Ivd, Sec62, Gaa, Psma4, Csnk2b, Adgrl2, Ehmt2, Arf4,
Aatk, Ppt1, Gls, Cabin1, Tmsb10, Timp2, Ndufs7, Evl, Trim63, Celf1, Ddx50, C17h5orf24, Tubb5, Napa, Eif5, Npm1, Abcd3, Chmp1a, S100a1, Huwe1, Sst, Atp5f1e, Camk2d, Pnpo, Rnf130,
Azin1, Snrnp70, Rpl15, Kcnc1, Kiaa0930, Map1lc3b, Atp1a3, Rps2, Ppp1ca, Idh2, B2m, Tuba4a, Fnta, Flot2, Gsta1, Pcmt1, Akr1b1, Macroh2a1, Sh3gl3, Ccng1, Cd59b, Septin8, Atp6v0a1, Csde1, Tst,
Ndufs8, Egr1, Tmsb4x, ENSRNOP00000040703, Dock9, Rpn1, Plaat3, P4hb, Mat2a, Hbb-b1, Pmpcb, Ssr3, Micos13, Odc1, Slc3a2, Uqcrc2, Abi2, Stxbp1, Nek7, Tprg1l, Wsb2, Pex14, Asnsd1, Tpm1, Vgf,
Cx3cl1, Hprt1, Tpm3, Cnbp, Flot1, Amd1, Slc6a17, Gng10, Btg1, Clns1a, Dnajb9, Pip5k1c, Hnrnpa1, Gtf3c1, Ndufa9, Crp, Plpp3, Srsf5, Ap2m1, Pygb, Hsd17b4, Gnl3, Ak4, Bad, Zc3h4,
Vat1, Tns3, Eif3m, Lipa, Bicd2, Dlst, Map1a, Zfp622, Psmb1, Phf20, Hdhd2, Vcp, Hadhb, Atp1a1, Acox1, Mfge8, Fabp5, Zranb2, Acat2, Gria2, Chn1, Bloc1s2, Fdft1, Blmh, Rab14,
Cct3, Mprip, Rpl36, Slc25a17, Cops8, Atrn, Brcc3, Uba52, Gucy1b1, Cr1l, Cd82, Socs7, Oxt, Atp5pd, Id2, Cyc1, Ppp1cc, Bhlhe41, Plcb1, Smarcb1, Tufm, Got2, Snap25, Dkc1, Klc1,
Dync1i1, Glod4, Mrpl3, Nrxn3, Igf1, Rpl26, Ctsl, Calb1, Acat1, Srsf11, Tnk2, Bnip3l, Cadps2, Ufsp2, Pfkm, Rpl10a, Sart3, Ndufv2, Atp5if1, Ptp4a2, Ddost, Rabgap1l, Serbp1, Wdfy1, Plcl1,
Tom1l2, Csrp1, Mfsd6, Cd63, Eif3b, Mtch2, Copb2, Prickle2, Stx12, Psmd2, Fkbp4, Nae1, Dad1, Pdia3, App, Ppp1r16b, Grb2, Ndufaf3, Tpd52, Idh3g, Hk1, Use1, Cdc37, Ppp2r2b, Akt1,
Lrpap1, Gns, Abcb6, Decr1, Fez1, Mal, Atp6ap1, Cacna2d1, Ppp2cb, Sqstm1, Mycbp2, Rplp2, Gabbr2, Nap1l4, Insig1, Drd3, Dclk1, Psme1, Rps13, Psma3, Hiat1-ps1, Pafah1b1, Naca, Jun, Polr3k,
Plekha1, Nudc, Lta4h, Zfand6, Amfr, Rabac1, Pdhb, Fdps, Phb2, Timm17a, Adgrl1, Gsk3a, Ormdl3, Ndufa6, Map1lc3a, Olfm1, Ndufb6, Ddx3x, Mogs, Sqle, Rps7, Slc1a3, Ptov1, Tor1aip1, Resp18,
Cnp, Hmga1, Cltc, Tmem47, Gnptg, Gpx4, Gsto1, Stk39, Dbp, Gadd45a, Hagh, Snrpd3, Grn, Ndufa8, Snn, Dnajb1, Ctsd, Elavl4, Mapk14, Hcrt, Dzip3, Ndufb11, Psmd4, Gstm1, Oat,
Elob, Add1, Mtarc2, Hspa9, Nefl, Ralbp1, Tnfrsf21, Prkcb, Vamp3, Ndufb10, Irgq, Anxa5, Hsd17b12, Slc35b1, Snx4, Dut, Gnb1, Cyb5r3, Kcnc2, Hdlbp, Psmd13, Hsp90b1, Gstp1, Gamt, Ap3m2,
Psmd1, Rraga, Ucp2, Vamp2, C1qbp, Snf8, Ptpro, Ssb, Ppdpf, Ppp2r1a, Rfx5, Eloc, Pmepa1, Cxcl14, Dnaja4, Txnrd1, Tspan3, Slc25a14, Raf1, Eif3d, Rpl23a, Ppp3ca, Twf1, Srpk2, Ednrb,
Slc6a15, Pde4b, Ssr4, Endod1, Prdx3, Nefh, Slc4a4, Cartpt, Tcta, Ilkap, Pmp22, Bin1, Eif5b, Tle5, Prdx1, Prune2, Chchd6, Tmeff1, Gabarap, Ndn, Pdcd10, Nsfl1c, Nolc1, Bsg, Zfp106,
Nckap1, Maea, Cltb, Ndufb5, Clta, Ctdsp1, Aplp2, Rps15, Ubxn1, Mmadhc, Ca2, Pdgfra, Sec61b, Msmo1, Myl12b, Gosr1, Arl1, Ndufa3, Ndrg3, Fbxo38, Chn2, Acadl, Dnaja2, Psma2, Capza2,
Mrpl13, Hivep2, Grb10, Syp, Lamp2, Gstm3-2, Foxn3, Got1, Calm1, Nup62, Mapk3, Ntsr2, Thra, Kif3c, Pnck, Ddx39b, Igf2, Trappc6b, Akap12, Pdk2, Gpd2, Nucb1, Polr1d, Ppp2r2a, Hgs,
Copz1, Capn2, Fkbp1a, Scg3, Tango2, Chmp2a, Sdha, Eno2, Ccnl1, Nudt4, Tkt, Hnrnpu, Nnat, Rab3b, Nme1, Akr1a1, Vps33a, Rack1-2, Rpl11, Hyou1, Cdk5rap3, Tubb4b, Rpl7a-2, Ckmt1, Nup58,
Gstm2, Hnrnpd, Rap1b, Cadps, Rcn2, Iqsec1, Pdap1, Txnl1, Selenow-2, Dcaf6, Hmbs, Ywhag, Rabep1, Exoc3, Eif4h, Rab6a, Ndufs4, Tagln3, Cnpy2, Ndufc1, Slc25a11, Anapc5, Cdc123, Fkbp2, Oxr1,
Etfa, Acly, Rac1, Itm2b, Cdk17, Dync1i2, Prdx2, Adissp, Fabp7, Rtcb, LOC102555453, Pdha1, Pcna, Dhx9, Fbxo2, Ndufa5, Wdfy3, Rab28, Dnaaf9, Mtfr2, Ergic1, Rps25, Sdc4, Pgrmc1, Nell2,
Rpl14, Rplp0, Pttg1ip, Pkm, Rpl13, Dnajc5, RT1-S3, Gpx1

Genes annotated directly: confidence 1, Array (1059):
Aagab, Abat, Abcc1, Abcc9, Abhd14b, Acaa2, Acadm, Acadvl, Ache, Acsl5, Acsl6, Actc1, Acvr2b, Acy1, Adam17, Adap1, Adarb1, Adcy2, Adcyap1, Add3, Adipor2, Adprh, Aebp1, Afp, Aggf1,
Agtpbp1, Agtr1a, Agtr1b, Agxt, Ahcy, Ahnak, Aif1, Aifm1, Aimp2, Ak1, Ak3, Akap1, Akap11, Akap8, Akip1, Akr1d1, Aktip, Alad, Alas1, Alb, Aldh1a1, Aldh2, Aldh3a2, Alg10, Alox15,
Alpl, Amigo1, Ampd3, Anapc4, Ank3, Ankfy1, Ankib1, Anxa2, Anxa6, Aopep, Ap1b1, Ap1s1, Ap2b1, Ap2s1, Ap3m1, Ap4s1, Apc, Apeh, Aph1a, Apmap, Apob, Apoc3, Aqp4, Aqr, Arf1,
Arf5, Arf6, Arfgap1, Arfgap2, Arfrp1, Arhgap1, Arhgap25, Arl10, Arl3, Arl4a, Arl6ip4, Arpc1b, Arpc4, Arpp21, Arrb2, Art2b, Asb1, Asic2, Asl, Ass1, Ate1, Atf2, Atg13, Atg16l1, Atosb,
Atp13a1, Atp1b2, Atp2b1, Atp2b2, Atp2b3, Atp2c1, B3galt5, Bag6, Bcar1, Bcat1, Bckdha, Bckdhb, Bcl2l1, Bdnf, Begain, Bet1l, Blvra, Bmyc, Boc, Bpifa2f, Bpnt1, Brap, Btg2, Btg3, Bud31,
C19h19orf53, C1qb, C1r, C4h2orf68, C7h22orf23, C9h2orf69, Ca4, Cabp1, Cacna1a, Cacna1b, Cacna1c, Cacna1d, Cacnb2, Calb2, Camk1, Camkk1, Camkv, Camlg, Cand1, Capza1, Casp2, Casp3, Cast, Cavin3, Cbfa2t2,
Cbx5, Cby1, Ccdc124, Ccdc88c, Ccnd1, Ccnd2, Ccnd3, Cd24, Cd44, Cd47, Cd48, Cd74, Cd9, Cdc34, Cdc42bpa, Cdc5l, Cdh2, Cdh8, Cdipt, Cdk13, Cdk16, Cdk18, Cdk4, Cdk5, Cdo1,
Celsr3, Cept1, Cga, Cgref1, Cgrrf1, Champ1, Chd2, Chga, Chka, Chkb, Chordc1, Chrna7, Chst10, Ciao1, Cibar1, Cipc, Cited2, Clip2, Clpb, Cluh, Cmtm6, Cnih2, Cnksr2, Cnnm4, Cnot2,
Cnr1, Cntnap1, Col1a1, Col3a1, Col5a2, Comt, Copb1, Cops7a, Coq3, Coro1a, Cox4i2, Coxfa4l2, Cpd, Cplx2, Cpq, Cpsf3, Cpsf4, Cpsf7, Cptp, Crem, Crip2, Crmp1, Crot, Crygd, Csad,
Csdc2, Csnk1d, Csnk2a1, Cspg5, Ctbs, Ctsh, Ctxn1, Cuta, Cxxc5, Cyfip2, Cyp1b1, Cyp27a1, Cyp2d4, Cyp4a1, Cyp7b1, Cyth2, Dact2, Dapk3, Dbi, Dbn1, Dbnl, Dcakd, Dcn, Dctn1, Ddit3,
Ddrgk1, Ddt, Ddx21, Ddx46, Deaf1, Dgat1, Dgka, Dgkz, Dhcr7, Dhrs7b, Dhx36, Dis3l2, Dlat, Dlg1, Dlgap1, Dlgap4, Dmac2, Dnaja3, Dnajb5, Dnm1l, Dnm2, Dnpep, Dpm2, Dpp3, Dpy19l1,
Dpyd, Dpysl2, Dpysl4, Dus1l, Dusp1, Dusp6, Dynlt1, Dyrk1a, Eaf1, Ece1, Echs1, Eci1, Edem3, Edf1, Eed, Eef1a2, Efemp1, Eftud2, Eid1, Eif2ak2, Eif2ak3, Eif2b1, Eif2b3, Eif2b4, Eif2b5,
Eif2s1, Eif2s3, Eif4a2, Eif4e, Eif4ebp1, Elp4-ps1, Emb, Emd, ENSRNOP00000051312, Entpd2, Epb41, Ephx1, Ephx2, Ercc1, Ero1b, Etfdh, Exoc2, Ezr, F1LME6_RAT, F2r, Fabp6, Fah, Faim2, Fam135a, Fam162a,
Fam216a, Fam219b, Fam241b, Fam32a, Fance, Fasn, Fbxo21, Fbxo22, Fbxw5, Fcgr2a, Fcgrt, Fdx1, Fdxr, Fen1, Fer, Fgf9, Fggy, Fhip2a, Fhip2b, Fkbp3, Flnc, Fmc1, Fmo1, Fn1, Fn3k,
Fntb, Fosl2, Foxg1, Foxk2, Fra10ac1, Frmd5, Fryl, Fuca1, Furin, Fut1, Fxyd1, Fyn, G3bp2, Gabra5, Gabrb1, Gabrd, Gabrg2, Gak, Gal, Gas6, Gclm, Gdi1, Gfm1, Gfra2, Ggh,
Ghr, Ghrh, Ginm1, Gipc1, Git1, Glmn, Glra1, Glra2, Gls2, Gmpr, Gnaz, Gnb5, Gng8, Gnpat, Gnrh1, Golga2, Golgb1, Gpam, Gpc1, Gpc3, Gphn, Gpr161, Gpr176, Gps1, Gramd4,
Grb14, Gria1, Gria3, Gria4, Grik4, Grin1, Grin2c, Grip2, Grk6, Grm1, Grm3, Gse1, Gsta4, Gstk1, Gstt2, Gtf2b, Gucy1a1, Guk1, Gyg1, H2ax, Hax1, Hdac2, Helz, Hgf, Hibadh,
Higd2a, Hikeshi, Hmgcr, Hmgcs2, Hmox2, Hnf1a, Hnf4a, Hnrnpk, Homer1, Hook1, Hpca, Hras, Hsd11b1, Hsd17b10, Hsd17b8, Hsf1, Hspa13, Hspb1, Hspb6, Htr3a, Htr7, Icam1, Id3, Idh1, Idi1,
Ifitm10, Ifrd1, Ift25, Ift46, Igbp1, Igf1r, Igfbp2, Igfbp5, Il12b, Il13, Il1r1, Il33, Il4r, Imp3, Impa1, Inf2, Ing4, Ino80e, Ins2, Ipo7, Irf1, Irf3, Itga7, Itgae, Itgb1,
Itpr3, Jak2, Jtb, Jup, KACB_RAT, Kank2, Kars1, Kcna1, Kcna5, Kcnab2, Kcnd3, Kcnh3, Kcnj11, Kctd20, Kdr, Kif13a, Kifc3, Klf4, Klk6, Kras, Krt10, Krtcap2, Kxd1, L1cam, Lamb2,
Lcat, Lemd2, Leo1, Lep, Lhcgr, Limk1, Limk2, Lims1, Lin7a, LOC102546572, LOC103690022, Lox, Loxl1, Lpar1, Lpl, Lrp3, Lss, Lxn, Lypla1, Lysmd4, Lztr1, M0R6H0_RAT, Maco1, Madd, Maf,
Man2b1, Man2c1, Map1b, Map2k5, Map2k6, Map3k12, Map6, Mapk8ip1, Mapk9, Mapkapk3, Matk, Mcpt1l1, Mcrs1, Mdm2, Mecr, Med13l, Mfsd12, Mgat1, Mgll, Mgp, Mgst1, Mgst2, Mgst3, Minpp1, Mllt10,
Mllt3, Mlst8, Mms19, Mpdz, Mpv17l, Mpzl1, Mras, Mrpl11, Mrpl23, Mrpl24, Mrpl38, Mrpl45, Mrpl50, Mrps14, Mrps31, Mrps6, Msh2, mt-Nd6, Mt2, Mta1, Mtdh, Mthfd1, Mtmr10, Mtmr7, Mx2,
Mxi1, Myadm, Mybbp1a, Mydgf, Myh3, Myh7, Myl9, Myo1e, Myrf, Myt1l, Naa20, Nat1, Nbl1, Ncam1, Ncaph2, Ncbp2, Ncoa4, Nectin1, Nek9, Nell1, Nf1, Nfe2l2, Nfia, Nfib, Nfix,
Nfkb1, Nfkbia, Nfyb, Nfyc, Nipal2, Nkapd1, Nmt1, Nnt, Nol3, Nop58, Nos1ap, Nos3, Notch1, Nphp1, Nppa, Npr2, Nptn, Nptx1, Npy, Nqo1, Nr1h2, Nr2f6, Nr3c1-2, Nras, Nrcam,
Nrdc, Nrg1, Nrn1, Nrxn2, Ntf3, Ntm, Ntrk2, Nubpl, Nup153, Nup88, Nup98, Ocln, Opcml, Oprl1, Or10al7, Oxnad1, P2rx2, P2ry12, Pacs1, Padi2, Pafah1b2, Paip1, Pak1, Pak3, Palm2akap2,
Papola, Papss2, Pard3, Parp1, Paxx, Pc, Pcbd1, Pcbp4, Pcm1, Pcmtd1, Pcmtd2, Pcsk2, Pcsk6, Pcsk7, Pcyt2, Pdcl, Pde2a, Pde4a, Pdia4, Pdlim5, Pdp1, Pdyn, Pdzd4, Pet100, Pex2,
Pex6, Pfkfb1, Pfkfb2, Pfn1, Pggt1b, Phactr4, Phax, Phb1, Phldb1, Phrf1, Pi4kb, Pias2, Pias3, Pigf, Pik3ip1, Pin1, Pip4k2c, Pip4p1, Pisd, Pitpna, Pitpnb, Pkn1, Plagl1, Plat, Plcb4,
Plcg1, Pld1, Pld2, Plec, Plekhm2, Plekho1, Pllp, Plod3, Plpp1, Pmpca, Pnlip, Pnn, Pnoc, Pnrc1, Pnrc2, Polb, Pold3, Polr2f, Polr2g, Polr3a, Pom121, Por, Pou3f3, Ppa2, Ppard,
Ppif, Ppil3, Ppm1a, Ppp1r12a, Ppp1r1a, Ppp1r21, Ppp1r36, Ppp1r9b, Ppp2ca, Ppp2r3a, Ppp2r5a, Ppp3r1, Ppp5c, Ppp6c, Ppt2, Prdm2, Prim1, Prim2, Prkaca, Prkar1a, Prkar2b, Prkcd, Prkcz, Prlr, Prmt1,
Prmt7, Prpsap2, Prr13, Psma1, Psmb3, Psmb6, Psmc3, Psmc4, Psme2, Psme4, Ptbp1, Ptbp3, Ptgir, Ptgs1, Pth1r, Ptk2, Ptk2b, Ptms, Ptpmt1, Ptpn1, Ptpn2, Ptpn23, Ptpra, Ptprc, Ptprf,
Ptprm, Pts, Pxmp2, Pxn, Pygm, Qpct, Rab11fip5, Rab26, Rab33b, Rab3a, Rab4b, Rab5b, Rad23a, Rala, Ralb, Ralgapa1, Ralgds, Rapgef4, Rara, Rasa2, Rb1, Rbck1, Rbm10, Rbp4, Rchy1,
Rcn3, Reep2, Reln, Ret, Rev1, Rfc1, Rfc4, Rgcc, Rgs4, Ric8a, Rictor, Rnaseh2a, Rnf112, Rnf157, Rnh1, Rnmt, Rnpep, Rpap2, Rpl30, Rprd2, Rps27l, Rragb, Rsad2, RT1-Ba, RT1-M3-1,
Ruvbl1, Rxrg, Ryk, S100a10, Safb, Samd1, Samd4b, Scaf4, Scamp1, Scamp2, Scarb1, Scfd1, Schip1, Scn1a, Scn1b, Scn3a, Scn9a, Sdhaf2, Sds, Sec11a, Sema6b, Serinc5, Serp1, Serpinh1, Set,
Sfpq, Sftpb, Sfxn3, Sgk1, Sh2b1, Shc2, Sigmar1, Sik2, Sipa1l1, Sirt7, Skic2, Skic8, Slc11a2, Slc12a2, Slc12a4, Slc16a1, Slc1a1, Slc22a3, Slc25a10, Slc25a23, Slc27a2, Slc30a4, Slc35a1, Slc37a4, Slc3a1,
Slc4a2, Slc4a7, Slc6a6, Slc7a1, Slc7a3, Slc7a5, Slc8a1, Slc9a1, Slco1a2, Smad2, Smn1, Snap23, Snd1, Sod2, Sorbs2, Sord, Sort1, Sos1, Sox13, Spast, Speg, Spon1, Spop, Spr, Sprr1a,
Sptan1, Sptbn2, Srd5a1, Sri, Ss18, Ssbp1, Ssbp2, St13, St3gal2, St3gal5, St6gal1, Stambp, Stard3, Stat2, Stip1, Stk24, Stk25, Stk38, Stmn4, Stmp1, Strn4, Stx4, Stx5, Stx8, Sult1a1,
Sult1d1, Sult2a1, Supt5h, Supv3l1, Svop, Sys1, Syt17, Syt4, Syt5, Taf10, Taf6, Tagln, Tars1, Tatdn2, Tbc1d23, Tbc1d2b, Tbce, Tbk1, Tbp, Tcea2, Tcf12, Tcf3, Tcf4, Tcn2, Tcp11l2,
Tent4a, Tep1, Tex261, Tfpi, Tfrc, Tgfb3, Tgfbr3, Thrsp, Timm10b, Tjp2, Tlcd1, Tlcd5, Tmbim6, Tmem126b, Tmem183a, Tmem214, Tmem53, Tmem69, Tmod2, Tmpo, Tnfsf13, Tnrc6b, Tomm6, Top1, Tp53,
Tpd52l2, Tpp2, Tpst2, Trap1, Trappc1, Trappc10, Trappc3, Trh, Trhr, Trim3, Trim32, Trim8, Trpc1, Tsc2, Tshr, Tspan17, Tubg1, Tubgcp4, Tvp23b, Txn2, Txnip, Txnrd2, Tyro3, Ubac2, Ube2a,
Ube2g1, Ube2g2, Ube2j2, Ubqln1, Ubr1, Ubr5, Ugcg, Ugdh, Ugt1a1, Ugt2b, Ulk2, Unc119, Uqcc2, Uqcc4, Urgcp, Usf1, Uso1, Usp19, Usp37, Vamp1, Vcam1, Vcf1, Vegfa, Vegfb, Vezf1,
Vps33b, Vps45, Vsir, Vsnl1, Washc3, Wbp11-2, Wdr74, Wiz, Xpnpep1, Xrcc5, Xtbd1, Ybx3, Yif1a, Yipf3, Ylpm1, Ythdc1, Zbtb38, Zfp111, Zfp148, Zfp180, Zfp280d, Zfp326, Zfp36, Zfp580, Zfp692,
Zfp697, Zfp706, Zfp775, Zftraf1, Zmat3, Zmym4, Znrf1, Zswim8, Zup1

Genes annotated directly: confidence 0, Array (955):
Rab3c, Atp4a, Myh9, Hpd, Htr4, Lyn, Spp2, Hbe2, Kcna4, Vipr1, Grin2d, Atrx-2, Kdm3a, Hsd3b5, Lepr, Med1, Il6st, Reg1a, Ifngr1, Prl8a7, Isl1, Exoc6, Hes1, Shb, Tmem101,
Xrn2, Bdh1, Acsm3, F1M7Z6_RAT, Mtpn, Neo1, Mmp11, Lbr, Jag1, Nipbl, Msn, Ube2q2, Psip1, Bak1, Pon1, Tns2, Tshb, Crppa, Glra3, C8h15orf61, Atp2a3, Gnmt, Tnr, Rgs14, Cd3g,
Crhr1, Zp2, Csnk1a1, Rgs8, Asic1, Slk, Pik3r2, Kcnk1, D4AED7_RAT, Zeb1, Htr2a, Arg1, Shank1, Wipf3, Olr59, Tacr3, Serpina4, Col11a1, Slc13a2, Capn8, Ghsr, Lypd8l1, Mgat2, Guca2b, Hip1,
Mpst, Plcb3, Pdcd2, Bmp7, Scn4a, Rbl2, Tpo, Prrg1, Serpina1, Ms4a2, Dlg2, Kalrn, Tmem237, Unc50, Nme6, LOC100909593, Crcp, Egr4, Ces1c, Cdc42ep3, Rasgrf1, Paqr3, Fshr, Erbb3, Slc6a2,
Chrnb4, Cp, Ppp1r10, Arl2, Fgfbp3, Adk, Phf12, Celf2, Atp12a, Hspb2, Htt, Hyal2, Ddx39a, Acp2, Anxa3, C1s, Slc6a3, Cth, Top2a, Slc10a2, Gpc2, Gzmbl2, Lin7b, Met, Spam1,
Il6, Kcnj13, Aldh5a1, Kcnc3, Chd6, Slc4a3, Ppp3cb, Cnga3, Hmgcl, Timp1, Avpr2, Med4, Mrpl40, B4galnt1, Sult5a1, Galnt6, Ptgfrn, Cerkl, Lhb, Svil, Zcchc8, Hal, Hspa1b, Zfp386, Chrna4,
Pla2g5, Dab2, Pten, Hoga1, Mmrn1, Per2, Slc12a1, Rph3al, Ybx1-ps3, Lmnb1, Fzd1, Fstl1, Kyat1, Igfbp6, Phf3, Rab12, Atxn7l3, Olr1, Slc6a9, Scgb1d2, Pln, Dpys, Tmsb15b2, Slc15a4, Il18,
Stat5a, Phaf1, Cyp24a1, Cd53, Kcnmb1, Mtr, Sod3, Zhx2, Gsta3, Ppp1r15a, Tulp1, Tgoln2, Pim3, Cpg1, Map4k4, Txnl4b, Slc16a6, Rnf4, Csrp2, Cmc2, Nrp1, Nrbp1, Bmp3, Syt3, Prpmp5,
Lta, Ptger3, Grm2, Slc13a3, Rock2, Arc, Pde1b, Arl6ip6, Tnfrsf1b, Jag2, Dpp4, Dgkh, Igf2r, Mrto4, Ssrp1, Ptpn21, Aldh1l1, Prkd3, Si, Irs2, Casz1, Immt, Nup54, Ctps2, Vps39,
Rassf2, Nfasc, Teddm1a, Aldob, LOC103689933, Smc3, Nipsnap2, Cenatac, Vom2r75, Wdr31, Bid, Cox6a2, Mios, Svbp, Fga, Nr1d1, Sncg, Prkaa2, Efna1, Cyb5b, Sult1c3, Inhba, Thop1, Calcr, Kiaa0040,
M0RCC9_RAT, Sdc1, Sts, Azgp1, Grin3a, Cyp2e1, Dlx5, Klhl41, Aadat, Kcnab1, Pax4, Insrr, Phkg1, Picalm, Mkrn2, Kcnq3, Pcca, Slc14a1, Gzmn, Dpp6, Gss, Cyp2c6, Fas, Prkch, Brca1,
Cyp2c11, Dnmt1, Adgrl3, Dgkg, Tpbpa, Gorasp1, Arf2, Slc4a1, Rhno1, Slfn2, Tgfbr2, Kcna2, Gabra4, Il1rap, Ahsg, Tnni3, Gfer, Fcer1a, Rasl11a, Kcnj14, Kcnj16, Mtrf1l, Nog, Pdlim3, Ciapin1,
Wee1, Ctsk, Kbtbd12, Ogt, Mybph, Cyp7a1, Myl11, Anxa1, A2m, Serpinb9, Rhoc, P22k15, S100a4, Cdc25b, Cap1, Myog, Slfn5, Heatr5a, Asmt, Fgb, Gclc, Bmal1, Rabep2, Scaf8, Slc14a2,
Alkbh2, Lenep, Emc8, Ap2a2, Mvp, C7h8orf33, Gsr, Adcy8, Arhgef4, Lhx2, Cd1d1, Vom1r97, Ddr2, Eif4e2, Trib3, Atp6v1b2, Cngb1, Cd86, Hk2, Stx7, Vcan, Rab38, Syt11, Pvalb, Nme4,
Ccnb1, Mcm6, Sardh, Kcne1, Cryba1, Lrrc7, Ptpre, Ormdl2, Irf7, Scfd2, Map3k3, Hpcal1, Psmb9, Bmp6, Rpa3, Klk1c12, Togaram1, Epha5, Mme, Gipr, Gch1, Cbs, Smim12, Slc6a5, Sdc2,
Acvr1c, Cyba, Il6r, Mbtps2, Il1b, Arih2, Camk4, Semg1, Cav3, Mapre1, Cd55, Cs, Bud13, Klf6, Shank2, Mims1, Slc22a5, Gusb, Gtf2f2, Anp32a, Tmem205, Actr2, Nup50, Plcd4, Iqgap2,
Pde4d, Faah, Adcyap1r1, Ndufs1, Folh1, Msx2, Ccl11, Spire1, Plin2, Gchfr, Fgfr2, Hint1, Scgb2a1, Cdk7, Cyp26b1, Nppc, Slc22a1, Ensa, Cntn4, Myc, Sele, Tmt1b, Akr1c3l1, Naga, Arnt,
Adcy6, Ptpn6, Rom1, Slc19a1, Cnga1, Wt1, Kcnh2, Esrra, Pip, Pfkl, Cckbr, Nlrp6, Ggcx, Nthl1, Zfp426, Ctnnd2, Itgb7, Rab4a, Casp1, Slc35f6, Aifm2, Pdgfa, Anpep, Cplx1, Cyp1a1,
Nr2f2, Wbp4, Odf2, Dock8, Cpa2, Scaf1, Klf10, Ctsc, Slc15a2, Grpca, Slc23a3, Amacr, Plscr3, Tle1, R3hcc1, Fut2, Serpini2, Ccl2, Otc, Zdhhc5, Cxcr4, Gad2, Calml4, Pdp2, Chrm5,
Sin3b, Cnppd1, Prl, Gbp2, Rfk, Snap29, Cyp2g1, Calca, Ttc8, Adra2c, Ppp2r2c, Nr3c2, Bpifa2, Mapk12, Oprk1, Fgg, Nr4a3, Pgr, Crhbp, Crlf2, Vav2, Ola1, Nr0b2, Cps1, Slc20a2,
Xylt2, Glp1r, St6galnac3, Galt, Lzts1, Ide, Klhl22, Grik1, Nos1, Tcf21, Defb1, Tnc, P2rx6, A0A0G2K8X5_RAT, Map4k1, Hs6st1, Chdh, Tnnt2, Il3, Hmgb2, Kcnn2, Sptlc1, Fmod, Ldb3, Cacnb3,
Lrch4, Igll1, P2rx3, Cyp17a1, Farsa, Wfdc1, Ccl20, Lman1, Gip, Parp2, Plekha8, Bmp2, Fgfr1op2, Apol3l1, Ninj1, Nsf, Abcc8, Bcl2, Gng7, Myl1, Armc6, Slx9, Smcp, Apba2, Tmem255b,
Cyp2b3, Cst8, Nup107, Slbp, Smad4, Ptpn3, Slc1a2, Cit, Wdpcp, Vdac1, Mtfr1, Cldn7, Dnase1, Cgm4, Col1a2, Ets1, Cnksr3, Cntn6, Slc2a5, Slc25a30, Th, Rabif, Lig4, Ucp3, Slc16a7,
Egln3, Cryaa, Acvr2a, Bcl2l2, Junb, Or4c52, Slc25a26, Pzp2, Ltbp1, Scn8a, Tef, Col10a1, Lrfn4, Hif1a, Zfp64, Apbb3, Vps26a, C1qc, Padi4, Cblif, Slc17a1, Pdhx, Gpt, Gk, Slc1a6,
Cyp4f6, Psmd10, Asah1, Laptm4a, Prps2, Grin2a, Exoc7, Coro7-2, Myl2, Csap1, Arl5a, Cwf19l2, Gne, Hnmt, Ptpn11, Ngfr, Rassf5, Cyp4a8, Bend3, Mark3, Mrps11, Thbd, Slc28a2, Cyp2c13, Syngr1,
Med25, Smad1, Lgals3, Arrdc1, Nsdhl, Rgs19, Magt1, Gpalpp1, F1LVL9_RAT, Pcolce, Exosc9, Fkbp1b, Col4a5, Anapc16, Pgap2, Eif2b2, Dapk2, Csn3, Prl8a4, Ppip5k2, B4galt1, Ptgfr, Med6, Gpr15lg, Asgr1,
Ubtf, Kcnj1, Lgals1, Rasgrp1, Tmem218, Clcn5, Tspan8, Mycn, Srd5a3, Pdpn, Abracl, Aqp9, Lrp2, Tle4, Ccdc141, Hps3, Sox10, Cfp, Max, Srgn, Neurl3, Ggt1, Pik3r1, Fbxo30, Kcnj15,
Rsph1, Ube2e3, Cux1, Mrpl58, Chrm1, Cd52, P3h4, Dennd3, Tpm4, Rock1, Il4, Nr4a2, Lgals9, Cd38, Slco2a1, Igfals, Mylk2, Ankrd24, Capg, Kcnma1, Cd79b, Kcnj6, Tmem120a, Cntfr, Bgn,
Bub1b, Ifnar1, Pex11a, Man1a1, Muc2, Rph3a, Rab13, Il15, Atp2b4, Gdi2, Fbp2, Dspp, Plaa, Dcaf7, Chrm3, Vwf, Hsd3b7, Hpcal4, Il10, Syk, Mvk, Lcorl, Hand2, Ripk3, Pelo,
Egfr, Cdc42bpb, Pigl, Kcnk3, Sp4, Col8a1, Cul2, Grik2, Krt18, Akr7a3, Dhfr, Lum, Ugt2b35, Manea, Rapgef3, Gskip, Plpp2, Nos2, Pdlim1, S100g, Igsf6, Rilpl2, Tesc, Erbb4, Setd6,
Cox6c, Hfe, Ahr, Serpinb3a, Slc25a20, Pde6d, Clk3, Slc29a1, Dpep1, Pbsn, C3, Evi5, Gon7, Slc9a2, Ppp1r9a, C8b, Lmna, Slc24a2, Lck, Gja5, Mbl1, Sycn, Gabra2, Kat5, F10,
Rps6kb1, Slc2a2, Cckar, Acp3, Ppox, Serpine2, Septin4, Nr4a1, Acot2, Akr1c14, Pde7a, Pde3b, Cyp4f4, Anxa7, F1LW26_RAT, Tardbp, Rab8b, Kpnb1, Kit, Bcl2l11, Pcsk5, Rnase3, Zc3hc1, Atxn3, Cd5,
Agtr2, Nat2, Prodh2, Tns1, Pank2, Metrnl, Dtd2, Bet1, Klrb1a, Man2a1, Pfkfb3, Ppig, Gucy1b2, G0s2, Kcnj3, Kitlg, Scgb1d4, Nexn, Rhoa, Scd, Tg, Fos, Prss8, Htr2c, Rasa1,
Slc15a1, Slc34a1, Cpt1b, Cpz, Ints13, Myo5b, Tgm4, Rbfox2, Cspp1, Cox8b, Bacc1, Kctd15, Maz, Sncb, Foxa3, Wasl, Afdn, Mrpl44, Ncs1, Adra2a, Myh11, Ccnc, Aard, Pacsin2, Npr1,
Trappc14, S1pr1, Arr3, Asns, Gjb2, Chrm4, Pygl, Sstr4, Pdzd11, Lin7c, Eef2k, B3glct, Naa15, Ly6c, Rab3ip, Purb, Dlg4, Igfbp3, Dgcr6, Eva1a, Gnrhr, Ercc8, Scarb2, Rpp21, Aco1,
Syn1, Ykt6, Tspo, Taf9b, Arhgef7, Slc41a2, Ranbp3, Oprm1, Rhoxf5, Cntn1, Cmss1, Grik5, Myl7, Cpt2, Clba1, Or10al5b, Cep104, Vom2r53, Ampd1, Arnt2, Ica1, Psen2, Rasl11b, Rgn, Jak1,
Fgfr1, Cyp2c23, Sh2b3, Cdh17, Smc4, Osbpl2, Sack1f, Gabra1, Cacna1s, Dpf1, Hbp1, Lgr4, Rabggta, Cyp1a2, Ambp, Grm7, Sdc3, Creg1, Amelx, Hipk3, RT1-Da, Magi2, Sell, Gabre, Khdrbs1,
Tln1, Anapc15, Uox, Lbh, Sgk2, Itpka, Rida, Il1a, Chrm2, Sycp3, Ptgs2, Prkcg, Adcy3, Sh3gl2, Fev, Bok, Renbp, Gna12, Homer2, Rims1, Mfng, Kcnj4, Cpt1a, Sumo1, Mep1a,
Slit1, Grk2, Pitx2, Mafk, Capn3

Genes annotated directly: confidence 3, Array (167):
Acot7 Actb Agt Aldoa Aldoc Apoe Atp1a2 Atp1b1 Atp1b3 Atp2a2 Atp5f1a Atp5f1b Atp5pf Atp5po Atp6v0c Atp6v1a Avp Bex3 Canx Cd81 Cdc42 Cdh22 Chgb Ckb Clu
Cox4i1 Cox5a Cox5b Cox6a1 Cox8a Coxfa4 Cpe Cst3 Ctss Cycs-ps9 Cyp51 Dnaja1 Dnm1 Dtd1 Dync1li2 Eef1a1 Eef2 Eif4g2 Elovl5 Eno1 Enpp2 Erp29 Gabarapl2 Gad1 Gapdh
Gfap Glud1 Glul Gnai2 Gnao1 Gnas Hnrnpa2b1 Hsp90ab1 Hspa5 Hspd1 Hspe1 Hsph1 Itih3 Kctd13 Ldhb LOC100910336 Map2 Mapt Mbp Mdh1 Mdh2 Mobp Mpc1 Mrfap1 mt-Co1
mt-Co2 mt-Cytb mt-Nd1 mt-Nd2 mt-Nd4 mt-Nd5 Mthfr Ndrg2 Ndrg4 Ndufb8 Nme2 Oaz1 Oaz2 Pam Park7 Pebp1 Pfkp Pgam1 Pgk1 Pja2 Pkia Plp1 Pmch Ppp1cb Prdx6
Prkar1b Prnp Psap Psat1 Psma7 Psmb4 Psmb5 Ptgds Qdpr Rab10 Rab11b Rheb Rpl13a Rpl17-2 Rpl18a Rpl19 Rpl23 Rpl24 Rpl3 Rpl31 Rpl32 Rpl35 Rpl37l1 Rpl4 Rpl5
Rpl6-ps1 Rpl8 Rpl9 Rps11 Rps16 Rps18 Rps23 Rps3 Rps3a Rps4x Rps6 Rps8 Rpsa Rtn1 S100b Scg2 Scg5 Slc25a3 Slc25a4 Slc25a5 Sod1 Sparc Sparcl1 Spock2 Stmn1
Sub1 Suclg1 Tecr Tf Thy1 Tomm20 Tsc22d1 Ttc3 Ttr Tuba1a Tubb2b Uchl1 Uqcrfs1 Ywhab Ywhah Ywhaq Ywhaz

Term: hypothalamus
The ventral part of the diencephalon that forms the floor and part of the lateral wall of the third ventricle. Anatomically, it includes the preoptic area, optic tract, optic chiasm, mammillary bodies, tuber cinereum, infundibulum, and neurohypophysis, but for physiological purposes the neurohypophysis is considered a distinct structure. The hypothalamus may be divided into five regions or areas (area hypothalamica rostralis, area hypothalamica dorsalis, area hypothalamica intermedia, area hypothalamica lateralis and area hypothalamica posterior) or into three longitudinal zones (periventricular zone, medial zone, and lateral zone). The hypothalamic nuclei constitute that part of the corticodiencephalic mechanism that activates, controls and integrates the peripheral autonomic mechanisms, endocrine activity, and many somatic functions, e.g., a general regulation of water balance, body temperature, sleep, and food intake, and the development of secondary sex characteristics. The hypothalamus secretes vasopressin and oxytocin, which are stored in the pituitary, as well as many releasing factors (hypophysiotropic hormones), by means of which it exerts control over functions of the adenohypophysis.
Identifier: BTO:0000614
Parent terms: is a endocrine gland; part of diencephalon; part of limbic system
